# negative regulation of establishment of T cell polarity

Organism: Danio rerio
Source: Gene Ontology annotations
Aspect: biological process
Evidence codes: ISS sequence or structural similarity

Any process that stops, prevents or reduces the frequency, rate or extent of establishment of T cell polarity.

Genes annotated directly (1):
- ripor2 (RHO family interacting cell polarization regulator 2): involved in, ISS

Identifier: GO:1903904
Synonyms: down regulation of establishment of T cell polarity; down regulation of establishment of T lymphocyte polarity; down regulation of establishment of T-cell polarity; down regulation of establishment of T-lymphocyte polarity; down regulation of T cell polarization; down regulation of T lymphocyte polarization
Parent terms: is a negative regulation of T cell activation; is a regulation of establishment of T cell polarity
Regulates: negatively regulates establishment of T cell polarity
